atrial ventricular junction remodeling (GO:0003294)
Mus musculus, miEAA, GO Annotations indirect mature

microRNAs (18):
mmu-miR-144-3p, mmu-miR-16-1-3p, mmu-miR-181a-5p, mmu-miR-19b-3p, mmu-miR-1a-3p, mmu-miR-206-3p, mmu-miR-222-3p, mmu-miR-324-3p, mmu-miR-425-5p, mmu-miR-466f-3p, mmu-miR-466q, mmu-miR-467f, mmu-miR-503-3p, mmu-miR-669c-3p, mmu-miR-672-3p, mmu-miR-7212-3p, mmu-miR-7b-5p, mmu-miR-8118
